Organism: Homo sapiens
Source: Harmonizome dataset GO Biological Process Annotations
Set type: biological process
Association: gene-biological process associations from curated gene annotations
Measurement: association by literature curation

Genes (11):
- SLC34A3 (solute carrier family 34 member 3)
- NHERF1 (NHERF family PDZ scaffold protein 1)
- TFAP2B (transcription factor AP-2 beta)
- SLC34A1 (solute carrier family 34 member 1)
- FGF23 (fibroblast growth factor 23)
- ENPP1 (ectonucleotide pyrophosphatase/phosphodiesterase 1)
- RNLS (renalase, FAD dependent amine oxidase)
- FGFR4 (fibroblast growth factor receptor 4)
- GCM2 (GCM transcription factor 2)
- SFRP4 (secreted frizzled related protein 4)
- SLC34A2 (solute carrier family 34 member 2)

Set: phosphate ion homeostasis
Any process involved in the maintenance of an internal steady state of phosphate ions within an organism or cell. (Gene Ontology, GO_0055062)
Link: http://amigo.geneontology.org/amigo/term/GO:0055062
